optic vesicle morphogenesis
Sus scrofa, Gene Ontology annotations

The developmental process pertaining to the formation and shaping of the optic vesicle. This process begins with the specific processes that contribute to the appearance of the vesicle and ends when the vesicle has evaginated. The optic vesicle is the evagination of neurectoderm that precedes formation of the optic cup.

Identifier: GO:0003404
Parent terms: is a embryonic morphogenesis; is a tissue morphogenesis; part of embryonic camera-type eye morphogenesis
Aspect: biological process
Evidence codes: IEA electronic annotation

Genes annotated directly (1):
- SIX3 (SIX homeobox 3): involved in, IEA
